CENPA
Homo sapiens, Harmonizome dataset Pathway Commons Protein-Protein Interactions

centromere protein A. Centromeres are the differentiated chromosomal domains that specify the mitotic behavior of chromosomes. CENPA encodes a centromere protein which contains a histone H3 related histone fold domain that is required for targeting to the centromere. CENPA is proposed to be a component of a modified nucleosome or nucleosome-like structure in which it replaces 1 or both copies of conventional histone H3 in the (H3-H4)2 tetrameric core of the nucleosome particle. Alternative splicing results in multiple transcript variants encoding distinct isoforms. [provided by RefSeq, Jul 2008] (NCBI Entrez Gene Database, 1058)

Link: http://www.ncbi.nlm.nih.gov/gene/1058
Set type: interacting protein
Association: protein-protein associations from low-throughput or high-throughput protein-protein interaction data
Measurement: association by data aggregation

Genes (83):
- ABL1 (ABL proto-oncogene 1, non-receptor tyrosine kinase)
- ACTB (actin beta)
- AURKA (aurora kinase A)
- AURKB (aurora kinase B)
- AURKC (aurora kinase C)
- BIRC5 (baculoviral IAP repeat containing 5)
- BMI1 (BMI1 proto-oncogene, polycomb ring finger)
- CBX3 (chromobox 3)
- CBX8 (chromobox 8)
- CCNB1 (cyclin B1)
- CCNB2 (cyclin B2)
- CDCA8 (cell division cycle associated 8)
- CDK1 (cyclin dependent kinase 1)
- CENPB (centromere protein B)
- CENPH (centromere protein H)
- CENPI (centromere protein I)
- CENPK (centromere protein K)
- CENPM (centromere protein M)
- CENPN (centromere protein N)
- CENPO (centromere protein O)
- CENPT (centromere protein T)
- CHAF1A (chromatin assembly factor 1 subunit A)
- DDB1 (damage specific DNA binding protein 1)
- DDX17 (DEAD-box helicase 17)
- DDX3X (DEAD-box helicase 3 X-linked)
- DDX5 (DEAD-box helicase 5)
- DIAPH1 (diaphanous related formin 1)
- DIAPH2 (diaphanous related formin 2)
- DIAPH3 (diaphanous related formin 3)
- DSP (desmoplakin)
- E2F1 (E2F transcription factor 1)
- EIF4A1 (eukaryotic translation initiation factor 4A1)
- ESPL1 (extra spindle pole bodies like 1, separase)
- FBL (fibrillarin rRNA 2'-O-methyltransferase)
- FLNA (filamin A)
- FYN (FYN proto-oncogene, Src family tyrosine kinase)
- H1-1 (H1.1 linker histone, cluster member)
- H1-2 (H1.2 linker histone, cluster member)
- H2AC20 (H2A clustered histone 20)
- H2AC4 (H2A clustered histone 4)
- H2AC7 (H2A clustered histone 7)
- H2AX (H2A.X variant histone)
- H2AZ1 (H2A.Z variant histone 1)
- H2BC11 (H2B clustered histone 11)
- H2BC21 (H2B clustered histone 21)
- H2BC26 (H2B clustered histone 26)
- H2BC3 (H2B clustered histone 3)
- H3-3A (H3.3 histone A)
- H3C2 (H3 clustered histone 2)
- H4C6 (H4 clustered histone 6)
- HJURP (Holliday junction recognition protein)
- HNRNPU (heterogeneous nuclear ribonucleoprotein U)
- HSPA8 (heat shock protein family A (Hsp70) member 8)
- INCENP (inner centromere protein)
- KIF23 (kinesin family member 23)
- LMO7 (LIM domain 7)
- MACROH2A1 (macroH2A.1 histone)
- NPM1 (nucleophosmin 1)
- PARP1 (poly(ADP-ribose) polymerase 1)
- PARP2 (poly(ADP-ribose) polymerase 2)
- PHIP (PHIP subunit of CUL4-Ring ligase complex)
- PRKDC (protein kinase, DNA-activated, catalytic subunit)
- RBBP4 (RB binding protein 4, chromatin remodeling factor)
- RBBP7 (RB binding protein 7, chromatin remodeling factor)
- RING1 (ring finger protein 1)
- RNF2 (ring finger protein 2)
- RPA1 (replication protein A1)
- RSF1 (remodeling and spacing factor 1)
- RUVBL1 (RuvB like AAA ATPase 1)
- RUVBL2 (RuvB like AAA ATPase 2)
- SHCBP1 (SHC binding and spindle associated 1)
- SMARCA5 (SNF2 related chromatin remodeling ATPase 5)
- SRRT (serrate, RNA effector molecule)
- SSRP1 (structure specific recognition protein 1)
- STAG2 (STAG2 cohesin complex component)
- SUPT16H (SPT16 homolog, facilitates chromatin remodeling subunit)
- TAF1 (TATA-box binding protein associated factor 1)
- VIRMA (vir like m6A methyltransferase associated)
- WTAP (WT1 associated protein)
- XRCC5 (X-ray repair cross complementing 5)
- XRCC6 (X-ray repair cross complementing 6)
- ZC3H13 (zinc finger CCCH-type containing 13)
- ZFP91 (ZFP91 zinc finger protein, atypical E3 ubiquitin ligase)
